RMDDR(WBbt:0005038)
Caenorhabditis elegans, WormEnrichr library Anatomic Associations WormBase 2018

Set type: genes associated with an anatomical structure

Genes (27):
- pxf-1 (Rap guanine nucleotide exchange factor;Rap guanine nucleotide exchange factor 2)
- dop-6 (G-protein coupled receptors family 1 profile domain-containing protein)
- ace-3 (Carboxylic ester hydrolase)
- ser-1 (G-protein coupled receptors family 1 profile domain-containing protein)
- glr-1 (Glutamate receptor 1)
- egl-4 (cGMP-dependent protein kinase;cGMP-dependent protein kinase egl-4)
- acc-1 (Acetylcholine-gated chloride channel subunit acc-1;Ligand-gated ion channel 50)
- ace-4 (Carboxylic ester hydrolase)
- unc-46 (Lysosome-associated membrane glycoprotein 5)
- efn-2 (Ephrin RBD domain-containing protein)
- wrk-1 (Ig-like domain-containing protein)
- unc-7 (Innexin;Innexin unc-7)
- mgl-1 (G-protein coupled receptors family 3 profile domain-containing protein;putative metabotropic glutamate receptor mgl-1)
- glr-2 (Glutamate receptor 2)
- unc-42 (Homeobox protein unc-42)
- unc-17 (Vesicular acetylcholine transporter unc-17)
- msi-1 (RNA-binding protein Musashi homolog 1)
- grk-2 (G protein-coupled receptor kinase 2)
- add-1 (Adducin-related protein 1;Class II aldolase/adducin N-terminal domain-containing protein)
- rig-1 (neuRonal IGCAM)
- mpz-1 (PDZ domain-containing protein)
- casy-1 (Calsyntenin C-terminal domain-containing protein;Secreted calsyntenin-1)
- ast-1 (Transcription factor ast-1)
- rig-6 (Contactin rig-6)
- rig-5 (Ig-like domain-containing protein)
- vem-1 (Protein vem-1)
- cho-1 (High-affinity choline transporter 1)
